regulation of postsynaptic membrane potential
Homo sapiens, SynGO

GO term: GO:0060078

Annotated genes (7):
- RGS7BP (regulator of G protein signaling 7 binding protein): PMID 24755289 (intacttissue, cultneuron, nonneuron, patchclamp, knockout); PMID 24755289 (intacttissue, cultneuron, nonneuron, patchclamp, knockout)
- NR3C2 (nuclear receptor subfamily 3 group C member 2): PMID 18547242 (intacttissue, patchclamp, antagonist)
- RGS7 (regulator of G protein signaling 7): PMID 24755289 (intacttissue, cultneuron, nonneuron, patchclamp, knockout); PMID 24755289 (intacttissue, cultneuron, nonneuron, patchclamp, knockout)
- ANO6 (anoctamin 6): PMID 32101737 (cultneuron, generic, rnai)
- HCN1 (hyperpolarization activated cyclic nucleotide gated potassium channel 1): PMID 18093528 (intacttissue, patchclamp, optical, knockout, antagonist)
- NOS1 (nitric oxide synthase 1): PMID 19038221 (intacttissue, patchclamp, knockout)
- CHRM1 (cholinergic receptor muscarinic 1): PMID 26472558 (intacttissue, patchclamp, knockout, antagonist)
